Gene set: AG 9
Species: Homo sapiens
Database: Harmonizome dataset DGIdb Drug Targets 2026
Link: https://dgidb.org/results?searchType=drug&searchTerms=AG 9
Set type: drug
Association: protein-drug associations by data aggregation and curation
Measurement: association by data aggregation

Genes (7):
- NFKB1 (nuclear factor kappa B subunit 1)
- EGFR (epidermal growth factor receptor)
- ALDH1A1 (aldehyde dehydrogenase 1 family member A1)
- MAPT (microtubule associated protein tau)
- VDR (vitamin D receptor)
- CYP1A2 (cytochrome P450 family 1 subfamily A member 2)
- CYP3A4 (cytochrome P450 family 3 subfamily A member 4)
